Organism: Homo sapiens
Source: MSigDB 2026.2.Hs, Human Phenotype Ontology

Members (13):
- IKZF2 (IKAROS family zinc finger 2)
- PIK3CG (phosphatidylinositol-4,5-bisphosphate 3-kinase catalytic subunit gamma)
- ITPR3 (inositol 1,4,5-trisphosphate receptor type 3)
- MAN2B2 (mannosidase alpha class 2B member 2)
- SMARCAL1 (SNF2 related chromatin remodeling annealing helicase 1)
- PIK3R1 (phosphoinositide-3-kinase regulatory subunit 1)
- IRF4 (interferon regulatory factor 4)
- TCF3 (transcription factor 3)
- IL27RA (interleukin 27 receptor subunit alpha)
- IRF1 (interferon regulatory factor 1)
- AK2 (adenylate kinase 2)
- POLD3 (DNA polymerase delta 3, accessory subunit)
- SASH3 (SAM and SH3 domain containing 3)

Gene list: HP_ABNORMAL_CD8_T_CELL_SUBSET_PROPORTION
Abnormal CD8+ T cell subset proportion. Abnormal increase or decrease of any CD8+ T cell subpopulation, measured as percentage of total CD8+ T cells in the blood, compared to a reference range for a given sex and age-group. []
Exact source: HP:0020115
